regulation of fibroblast migration
Canis lupus familiaris, Gene Ontology annotations

Any process that modulates the rate, frequency or extent of fibroblast cell migration. Fibroblast cell migration is accomplished by extension and retraction of a pseudopodium.

Identifier: GO:0010762
Synonyms: regulation of fibroblast cell migration
Parent terms: is a regulation of cell migration
Regulates: regulates fibroblast migration
Child terms with annotated genes: positive regulation of fibroblast migration (5); negative regulation of fibroblast migration (1)
Aspect: biological process
Evidence codes: IEA electronic annotation; ISS sequence or structural similarity

Genes annotated directly (1):
- CLN3 (CLN3 lysosomal/endosomal transmembrane protein, battenin): involved in, IEA; ISS

Genes annotated directly: involved in, IEA (7):
APPL1 APPL2 CORO1C FER GNA12 RCC2 SDC4

Further genes annotated to more specific terms (6):
PRKCE, DDR2, TGFB1, MACIR, DMTN, THBS1
